Organism: Homo sapiens
Source: DisGeNET, all sources
Class: Disease or Syndrome

Score 0.1 to 0.3 (6):
- GDAP1 (ganglioside induced differentiation associated protein 1)
- TRPV4 (transient receptor potential cation channel subfamily V member 4)
- LONP1 (lon peptidase 1, mitochondrial)
- MATR3 (matrin 3)
- MFN2 (mitofusin 2)
- SLC5A7 (solute carrier family 5 member 7)

Score below 0.1, mostly text-mined (4):
- GJB1 (gap junction protein beta 1)
- VCP (valosin containing protein)
- MAD2L1BP (MAD2L1 binding protein)
- KIF1B (kinesin family member 1B)

Disease: Partial Paralysis (Paresis) Vocal Cords
UMLS: C0751576
